Organism: Homo sapiens
Source: DISEASES (Jensen lab), knowledge channel; confidence from 1 to 5

Genes annotated directly: confidence 5, MedlinePlus (30):
ARNT2 BMP4 BTK CHD7 FGF8 FGFR1 FOXA2 GH1 GHRHR GLI2 GLI3 HESX1 IGSF1 LHX3 LHX4 OTX2 PAX6 PNPLA6 POU1F1 PROKR2 PROP1 RAX RNPC3 ROBO1 SOX2
SOX3 TBC1D32 TCF7L1 TGIF1 ZSWIM6

Term: ICD10:E230
